negative regulation of axon guidance (GO:1902668)
Caenorhabditis elegans, WormEnrichr library GO Biological Process AutoRIF Predicted zscore

Set type: genes predicted for the term from their co-expression with genes already linked to it

Genes (200):
afd-1, agr-1, ain-1, alg-1, apb-1, apl-1, arrd-25, asd-2, atf-2, atf-6, B0286.1, bam-2, bath-38, baz-2, bed-2, C02B10.3, C05D9.7, C05E11.3, C06A6.2, C06B8.7, C16B8.4, C16H3.3, C17G1.5, C17H11.6, C33D9.6,
casc-3, cdh-9, cec-1, ced-11, ceh-20, ceh-48, ceh-6, cey-1, cfz-2, chd-7, chts-1, clc-6, clc-7, cnt-2, col-121, cst-1, cutl-28, cwn-1, cwn-2, daf-19, ddr-2, dep-1, dgn-1, dlg-1, dpy-27,
dsh-1, dyf-7, ebax-1, EEED8.15, EEED8.2, efn-2, egl-30, elt-6, epc-1, epn-1, ergi-3, eva-1, exc-4, F09C8.2, F10G8.8, F11D5.1, F14B4.1, F20C5.6, F33E2.5, F33G12.6, F35D2.3, F38B6.6, F46H5.4, F47G4.4, F52G3.1,
F53B3.5, F54E4.3, F57A8.1, F57G12.1, F58H1.5, F59C12.3, faxc-1, fbxc-51, fkb-7, flcn-1, fmi-1, ftt-2, gldi-4, goa-1, gogo-1, grdn-1, hbl-1, his-71, hlb-1, hmg-1.2, hmg-11, hpk-1, ifa-3, ife-4, igcm-3,
ina-1, inso-1, irx-1, jmjd-3.1, K04B12.2, K09F5.6, kal-1, klc-2, ldb-1, let-526, let-60, lgl-1, lrch-1, M01B2.10, M03D4.4, mab-20, madd-2, magu-2, magu-4, marc-4, mec-8, mig-10, mig-13, mig-15, miz-1,
mps-2, nab-1, ncam-1, ncx-3, nhr-49, nlr-1, nra-3, nsy-4, pat-9, pha-4, plx-2, pmk-3, pptr-1, pqn-53, prkl-1, pros-1, ptp-1, ptp-3, puf-9, pxd-1, R02D5.1, R03H10.2, rabr-1, rgl-1, rig-1,
rsf-1, sax-3, sdn-1, sdpn-1, selt-1.1, set-19, skr-19, skr-21, somi-1, sox-2, spc-1, sucl-1, sup-12, sup-37, syd-2, syd-9, syg-2, T09B4.5, T24B8.3, T28F4.1, tbx-2, toca-1, tsp-17, ttbk-7, ttyh-1,
ugt-50, unc-112, unc-120, unc-129, unc-130, unc-5, unc-6, unc-62, unc-70, unc-83, unc-84, unc-97, vab-23, vab-3, W03G11.4, W04A8.4, wrk-1, Y119C1B.10, Y43F8C.7, Y64G10A.7, Y67D8C.9, zag-1, zig-10, ZK287.1, ZK484.3
